Organism: Mus musculus
Source: miEAA, miRWalk GO mature

microRNAs (33):
mmu-miR-758-3p, mmu-miR-124-3p, mmu-miR-17-5p, mmu-miR-141-3p, mmu-miR-1a-3p, mmu-miR-136-5p, mmu-miR-200a-3p, mmu-miR-219a-5p, mmu-miR-200b-3p, mmu-miR-133a-3p, mmu-miR-19b-3p, mmu-miR-192-5p, mmu-miR-34b-5p, mmu-miR-200c-3p, mmu-let-7b-5p, mmu-miR-9-5p, mmu-miR-362-5p, mmu-miR-340-5p, mmu-miR-425-5p, mmu-miR-26b-5p, mmu-miR-541-5p, mmu-miR-324-3p, mmu-miR-223-3p, mmu-miR-16-5p, mmu-miR-30e-5p,
mmu-miR-181a-5p, mmu-miR-26a-5p, mmu-miR-24-3p, mmu-miR-429-3p, mmu-miR-215-5p, mmu-miR-15a-5p, mmu-miR-301b-3p, mmu-miR-7b-5p

microRNA set: GO0021766 hippocampus development
